Transcription factor: MSGN1 (mesogenin 1)
Species: Homo sapiens
Database: ChEA3, ARCHS4 co-expression library
Content: the 300 genes whose expression follows the factor's most closely across public RNA-seq samples

Co-expressed genes (300):
CDX4, WBP1LP5, NTS, WNT5A, MEST, APLNR, FGF3, PPP1R26P5, OR9Q2, ZNF705D, CTBP2P2, WNT8A, TMEM215, SALL4, PHKG1P2, HTR3D, FZD10, TBX22, VENTXP3, OR4F14P, ZKSCAN8P2, OR7E155P, SP5, HMGB3, MIXL1,
MTCO2P32, GPR50, NKD1, ART5, EIF5A, WNT5B, DRD5P1, HOXA13, ABCF2P1, RARB, OR10D5P, NOC2LP2, GAL, EVX1, PCNPP4, DUX4L12, EXOSC5, OR5H6, HOXD12, SLC39A2, GYG1P3, CDH11, OR6B2, MTND2P2, NODAL,
SGO1, HOXA1, BICD1P1, TCP10L2, RPL18A, TSPAN6, OR11K2P, PSMC4, OR7E4P, NHP2, MCOLN3, PCDH19, DRD5P2, SLC2A3P4, WNT3A, DACT1, DUX4L10, DUX4L15, TEX30, NUDT15, DUX4L11, DUX4L14, HIGD1AP2, PITX2, PSMD10,
LPCAT2BP, LIPG, PMP22, HHIPL2, SKA1, SALL1, NTMT2, OR8A1, TRBV7-5, MAD2L1, OPTC, SLCO2A1, MRPS18CP6, IMPA1P1, DUX4L4, IFITM1, CSPG4P13, URAD, DUX4L13, KRT40, ATP5PBP3, SNRPE, OSR1, RSPO3, NOTUM,
HOXD13, GOLIM4, CDX1, ATG4A, TMSB4X, FGF4, MORF4L2, IFNA2, KRTAP4-12, HAND1, SHISA6, NDUFA1, BNIP3P19, IFNA14, SLC25A5, PRR13P3, IFNA13, TBX6, IFNA6, MT-CYB, CA15P1, MAGED2, IGLV3-2, PPIAL4C, TMSB4XP2,
SRP9, ISM1, IGHV1OR15-6, AXIN2, PPIAP6, IFNA22P, SP6, IFNA1, PSMB5, TMSB10P1, CDRT15, DKK1, CSTF2, HOXB9, SLC20A1P3, IFI35, HOXC4, CDRT15P1, RPSAP49, TRBJ1-5, MT-ND4L, H2AZ1, MRPS18C, LRRTM1, HOXB1,
SEPHS1P4, E2F6P4, IFNA8, P3H2, THEM7P, TCEAL8, PDHB, APCDD1, IFNW1, CD1D, DYNLL1P2, NDUFA6, IFNA17, TMSB4XP8, GTF3C6, MAGEB17, PPIL3, HMGA1P1, TMSB4XP1, IFNA21, FBXO47, EGFLAM, CCNC, OSTCP6, RPL7P28,
SNX18P13, PRDX4, MTND2P22, PPIAP21, SET, MT1HL1, IFNWP18, GMNN, EEF1E1, ASS1P6, IFNWP9, SMC6, IFNB1, CDX2, RPS26P34, IFNA4, CD8B2, TMEM132C, SUMO2P3, CKS2, SERINC5, FAM162B, KLHL4, SMS, IFNA10,
DCAF13, ZNF571, VDAC1P3, ANP32AP1, MAGOHB, IFNA7, MESP1, RPL18AP15, PRTG, KYAT3, SNRPG, IFNA5, PAPSS1, RPL21P33, HAS2, RPSAP12, ADRA2C, ARMCX2, HS6ST2, TRAJ41, COPS8, NDUFB6, FAIM, RPS6P12, AKR7A2P1,
DNAAF2, NDUFB4P8, DCTN3, MT2P1, GET1P1, RCHY1, VWA2, SMN1, HSFY7P, HSFY8P, RPS4XP15, TWIST1, GIP, FAM170B, VBP1, MRPL39, MRPL15, DRG1, SNRPCP9, PBDC1, SLFN12, TRAJ9, SAPCD2P3, HPDL, PSMB1,
RPL23AP4, ABCB7, PIN4, TRAJ23, HS3ST3A1, CYCSP35, PSMA2, HNRNPH1, HNRNPCP3, CCNA2, ENPP7P5, CLPSL2, FAM27B, TRBJ2-7, CENPE, IFNA16, GNG5, HEY2, RPSAP70, HS6ST1P1, ANGPTL2, PTP4A1P2, KRT16P1, SNX18P1Y, FGF17,
PLS3, LY6G6D, COX7B, PDIA3, OSTC, YBX1P6, HOXB6, POGLUT2, CACYBP, FECHP1, MSX2, HOXD11, RPLP0P1, ATP5PBP6, ATP5MC1P7, RPL21P134, HOXC5, DEPDC1, PHKA1P1, TP53I3, NSRP1P1, MYL12A, PFN1, H1-12P, FBXL21P
